Relations of Homo sapiens RAP1GAP2 in curated interaction databases, through Pathway Commons

RAP1GAP2 interacts with HULC (BioGRID) [PMID 32572027]; MEOX2 (BioGRID) [PMID 32296183]; RAD23A (BioGRID) [PMID 19292762]; RAP1GAP (BioGRID) [PMID 33961781]; TOP3B (BioGRID) [PMID 35748872]; TRIM25 (BioGRID) [PMID 29117863]; VPS26C (IntAct) [PMID 35914814]; WNK1 (IntAct) [PMID 20936779]; XPO1 (BioGRID) [PMID 26673895]; YWHAE (IntAct/BioGRID) [PMID 20936779]; YWHAZ (BioGRID) [PMID 20936779].